Organism: Sus scrofa
Source: Gene Ontology annotations
Aspect: biological process
Evidence codes: IBA biological aspect of ancestor; IEA electronic annotation

Genes annotated directly (2):
- MBOAT7 (membrane bound O-acyltransferase domain containing 7): involved in, IEA
- LPGAT1 (lysophosphatidylglycerol acyltransferase 1): involved in, IBA

GO term: phosphatidylinositol acyl-chain remodeling
Remodeling the acyl chains of phosphatidylinositol, through sequential deacylation and re-acylation reactions, to generate phosphatidylinositol containing different types of fatty acid acyl chains.
Identifier: GO:0036149
Synonyms: phosphatidylinositol acyl-chain remodelling
Parent terms: is a phosphatidylinositol metabolic process
